TG(20:4(8Z,11Z,14Z,17Z)/22:5(7Z,10Z,13Z,16Z,19Z)/22:6(4Z,7Z,10Z,13Z,16Z,19Z))
Homo sapiens, Harmonizome dataset HMDB Metabolites of Enzymes

Link: http://www.hmdb.ca/metabolites/HMDB55674
Set type: metabolite
Association: protein-metabolite associations by manual literature curation
Measurement: association by literature curation

Genes (34):
- P4HB (prolyl 4-hydroxylase subunit beta)
- APOC3 (apolipoprotein C3)
- APOA5 (apolipoprotein A5)
- PNLIPRP1 (pancreatic lipase related protein 1)
- PNLIPRP2 (pancreatic lipase related protein 2 (gene/pseudogene))
- LIPC (lipase C, hepatic type)
- PNPLA3 (patatin like domain 3, 1-acylglycerol-3-phosphate O-acyltransferase)
- PNPLA4 (patatin like domain 4, phospholipase and triacylglycerol lipase)
- MOGAT2 (monoacylglycerol O-acyltransferase 2)
- MTTP (microsomal triglyceride transfer protein)
- APOB (apolipoprotein B)
- LIPA (lipase A, lysosomal acid type)
- MOGAT3 (monoacylglycerol O-acyltransferase 3)
- APOA1 (apolipoprotein A1)
- APOA4 (apolipoprotein A4)
- CPT2 (carnitine palmitoyltransferase 2)
- CPT1B (carnitine palmitoyltransferase 1B)
- LIPE (lipase E, hormone sensitive type)
- CETP (cholesteryl ester transfer protein)
- LPL (lipoprotein lipase)
- MGLL (monoglyceride lipase)
- APOE (apolipoprotein E)
- CD36 (CD36 molecule (CD36 blood group))
- CES1 (carboxylesterase 1)
- DGAT2 (diacylglycerol O-acyltransferase 2)
- LIPF (lipase F, gastric type)
- PLB1 (phospholipase B1)
- SLC27A1 (solute carrier family 27 member 1)
- LIPG (lipase G, endothelial type)
- MOGAT1 (monoacylglycerol O-acyltransferase 1)
- DGAT1 (diacylglycerol O-acyltransferase 1)
- CPT1A (carnitine palmitoyltransferase 1A)
- PNLIP (pancreatic lipase)
- CEL (carboxyl ester lipase)
